Organism: Homo sapiens
Source: Enrichr library lncHUB lncRNA Co-Expression
Set type: genes whose expression correlates most with the named gene across public RNA-seq samples
Resource: https://amp.pharm.mssm.edu/lnchub/

Genes (100):
- DNAJB14 (DnaJ heat shock protein family (Hsp40) member B14)
- AMN1 (antagonist of mitotic exit network 1 homolog)
- MOCS2 (molybdenum cofactor synthesis 2)
- SCAMP1 (secretory carrier membrane protein 1)
- LUZP6 (leucine zipper protein 6)
- BBX (BBX high mobility group box domain containing)
- ING3 (inhibitor of growth family member 3)
- NDUFA5 (NADH:ubiquinone oxidoreductase subunit A5)
- KBTBD3 (kelch repeat and BTB domain containing 3)
- GOLM2 (golgi membrane protein 2)
- UBE2B (ubiquitin conjugating enzyme E2 B)
- SMIM10L2B (small integral membrane protein 10 like 2B)
- CAPS2 (calcyphosine 2)
- POT1 (protection of telomeres 1)
- ARL6 (ARF like GTPase 6)
- UMAD1 (UBAP1-MVB12-associated (UMA) domain containing 1)
- APH1B (aph-1B gamma-secretase subunit)
- C18orf32 (chromosome 18 open reading frame 32)
- ACYP2 (acylphosphatase 2)
- GET1 (guided entry of tail-anchored proteins factor 1)
- FBXL2 (F-box and leucine rich repeat protein 2)
- HCFC2 (host cell factor C2)
- ASH2L (ASH2 like, histone lysine methyltransferase complex subunit)
- DCTN6 (dynactin subunit 6)
- NDFIP1 (Nedd4 family interacting protein 1)
- CPEB4 (cytoplasmic polyadenylation element binding protein 4)
- STAR (steroidogenic acute regulatory protein)
- FBXL17 (F-box and leucine rich repeat protein 17)
- YAF2 (YY1 associated factor 2)
- CHIC1 (cysteine rich hydrophobic domain 1)
- TRPC1 (transient receptor potential cation channel subfamily C member 1)
- SKP1 (S-phase kinase associated protein 1)
- ZNF471 (zinc finger protein 471)
- EDA (ectodysplasin A)
- PAIP2 (poly(A) binding protein interacting protein 2)
- CCDC90B (coiled-coil domain containing 90B)
- COMMD10 (COMM domain containing 10)
- RAB28 (RAB28, member RAS oncogene family)
- AMHR2 (anti-Mullerian hormone receptor type 2)
- ZDHHC21 (zDHHC palmitoyltransferase 21)
- GIN1 (gypsy retrotransposon integrase 1)
- PNPLA8 (patatin like domain 8, phospholipase A2)
- TMEM167A (transmembrane protein 167A)
- SMIM10L2A (small integral membrane protein 10 like 2A)
- RDX (radixin)
- SELENOT (selenoprotein T)
- ZDHHC15 (zDHHC palmitoyltransferase 15)
- ZNF461 (zinc finger protein 461)
- ETFBKMT (electron transfer flavoprotein subunit beta lysine methyltransferase)
- HDX (highly divergent homeobox)
- EFCAB7 (EF-hand calcium binding domain 7)
- TRAPPC13 (trafficking protein particle complex subunit 13)
- ZNF583 (zinc finger protein 583)
- SNRNP27 (small nuclear ribonucleoprotein U4/U6.U5 subunit 27)
- LAMTOR3 (late endosomal/lysosomal adaptor, MAPK and MTOR activator 3)
- SLC41A3 (solute carrier family 41 member 3)
- ZNF568 (zinc finger protein 568)
- COA5 (cytochrome c oxidase assembly factor 5)
- BEX4 (brain expressed X-linked 4)
- TMEM263 (transmembrane protein 263)
- EID1 (EP300 interacting inhibitor of differentiation 1)
- THAP5 (THAP domain containing 5)
- SAMTOR (S-adenosylmethionine sensor upstream of mTORC1)
- ARB2A (ARB2 cotranscriptional regulator A)
- SMIM30 (small integral membrane protein 30)
- DCTN4 (dynactin subunit 4)
- ZBED8L (ZBED8 like)
- BET1 (Bet1 golgi vesicular membrane trafficking protein)
- ZDHHC17 (zDHHC palmitoyltransferase 17)
- TCAF1 (TRPM8 channel associated factor 1)
- GNPDA2 (glucosamine-6-phosphate deaminase 2)
- UBE2D4 (ubiquitin conjugating enzyme E2 D4)
- WASL (WASP like actin nucleation promoting factor)
- MKLN1 (muskelin 1)
- CGRRF1 (cell growth regulator with ring finger domain 1)
- ARL2BP (ARF like GTPase 2 binding protein)
- TRIM23 (tripartite motif containing 23)
- ZNF677 (zinc finger protein 677)
- ZNF415 (zinc finger protein 415)
- LMBR1 (limb development membrane protein 1)
- SMARCD3 (SWI/SNF related BAF chromatin remodeling complex subunit D3)
- RNF14 (ring finger protein 14)
- CDKL3 (cyclin dependent kinase like 3)
- TMEM106B (transmembrane protein 106B)
- TBC1D19 (TBC1 domain family member 19)
- COPS8 (COP9 signalosome subunit 8)
- ZBED8 (zinc finger BED-type containing 8)
- DUS4L (dihydrouridine synthase 4 like)
- SLC35A5 (solute carrier family 35 member A5)
- MAP1LC3B (microtubule associated protein 1 light chain 3 beta)
- GABARAPL2 (GABA type A receptor associated protein like 2)
- TMEM128 (transmembrane protein 128)
- ZNF449 (zinc finger protein 449)
- PCNP (PEST proteolytic signal containing nuclear protein)
- SCOC (short coiled-coil protein)
- FEZ2 (fasciculation and elongation protein zeta 2)
- ZNF483 (zinc finger protein 483)
- ZNF404 (zinc finger protein 404)
- ZFP28 (ZFP28 zinc finger protein)
- BBS2 (Bardet-Biedl syndrome 2)

Gene set: POT1-AS1
